Organism: Homo sapiens
Source: DisGeNET, all sources
Class: Organ or Tissue Function

Score 0.1 to 0.3 (41):
AGER, CHRNA3, MECOM, HTR4, LRP1, MFAP2, MICB, MMP15, NOTCH4, PBX2, PTCH1, RARB, SNRPF, SNRPN, TNS1, ADAM19, CDC123, PPT2, FAM13A, CFDP1, DAAM2, ASB1, WWOX, ARHGEF38, KYAT3,
INTS12, ADGRG6, LY6G6D, ZSCAN31, GSTCD, THSD4, ZKSCAN3, OR5V1, OR12D3, LRMDA, ARMC2, CCDC38, CASC15, PPT2-EGFL8, LINC01807, GSTCD-AS1

Disease: Pulmonary function
UMLS: C0231921
